# NR1D1 (nuclear receptor subfamily 1 group D member 1)

Organism: Homo sapiens
Source: ChEA3 tissue library, pancreas
Content: genes co-expressed with the factor in samples of this tissue

Co-expressed genes (300):
PER2, AC007347.1, SPATA2, PPP1R15A, AC073072.1, TRAF3IP2, RP1-130L23.1, PCDHB14, CIART, NLRP11, MTRNR2L5, RP11-640N20.5, RFX2, LRP2BP, EEF1B2P7, GORASP2, AC090154.1, RP11-1113L8.6, PLET1, CTD-3105H18.18, GGNBP2, PER3, GABRB2, FAM180B, RBBP6,
NME9, BMERB1, RP5-1121H13.1, RP11-247I13.6, RP11-393N4.1, AMZ1, AL645728.1, AL596220.1, MEF2D, HLF, RP11-411G7.2, TNFRSF13C, AL353662.1, RP13-1056D16.2, KLF11, CHD2, TEX38, DCAF4L1, GPX3, RP11-505K9.4, RFPL3S, PABPC1P11, CTD-2339M3.1, H3P38, USP2,
SSX7, DIP2C-AS1, OR1E3, RP11-986G18.3, LHFPL5, TOX, VAMP2, MTND4P31, GS1-531I17.2, CSRNP1, OR6Q1, OR52J1P, IGHVII-23-1, RP11-439K3.4, CRY2, RHBDD2, AC008759.1, RP11-463C14.1, KLF10, SCAF4, IL12RB2, LMOD2, SSX5, NAT16, TOM1,
DEDD2, GADD45B, UBE2D3, KCNIP1, IGLL3P, HEATR4, TAC4, NECTIN4-AS1, TSPYL2, PCDHGB3, PCDHB16, RP11-125F14.2, PSMD8P1, AC008914.1, AC105052.1, KLF7, RP13-580B18.1, ZXDC, TMOD1, RP11-395I6.1, NDUFS5P1, RP11-1017G21.3, GJB7, RP11-392O18.2, CLIP3,
RP11-347J14.4, TSSK3, PPP3CC, SP2, FCF1P4, AC005086.1, ZIM2, ZBTB43, RPL7P17, HSPE1P25, SYT5, RP11-351I24.3, FXYD6, RP11-397J20.1, NFKBIA, RP11-697H9.5, FTLP6, CFAP184, SNRPGP16, TAS2R7, ZNF746, AC004022.8, THRA, CH17-219N22.1, CERS5,
ATXN7, RPL39P29, MASP2, RP13-461N9.2, MAK, PTPN2P1, CCNI, AC226150.3, FRG1FP, RP11-648L3.1, FNDC7, EEF1AKMT3, TICAM1, AC010287.1, CYP2T1P, AC006390.4, JUN, CYP2C59P, SPEN, CYCSP22, ASB14, MIDEAS, PIK3IP1, RP11-443B9.1, PTH2R,
AKAP8, MAPK1IP1L, PAK6, HERPUD1, ATP6V0D1, EP300, EPC1, HMGA1P2, MTND5P19, AC007237.2, RP11-712B9.6, CAMK2N2, RP11-1324A7.2, RP11-70K10.2, ARL2BPP5, RP11-342L8.2, CRTC3, CIR1P2, TMCO5B, ASZ1, RP11-529H22.1, RP11-274B21.1, WFDC12, HNRNPA1L2, AC016894.1,
ATOSA, RPL23AP34, PER1, BTBD18, GGNBP1, DNAJA4, AMPD3, SPHK1, SULT4A1, ZNF275, LSM6P2, PCDHA5, TTLL13, USP30, APOBEC4, RP11-453N18.1, AC004980.9, COX6CP1, ASB15, CTD-3236F5.1, CTD-2085J24.5, ARC, PBX3, RP11-573M3.3, CCDC158,
AL355480.3, ODAD4, POU6F2, NIM1K, MTCO3P11, RPL7L1P10, RP11-504P24.3, MFSD2A, RELB, TRMT112P4, POM121C, DUSP8, RAB7A, RP11-674E16.1, RP11-582E3.5, GATAD2B, MTND6P5, GNAI1, PP2D1, RP11-383J24.2, NDUFB10P2, RPL9P30, RP11-477L16.2, CEACAM16, DSCAM,
IQSEC3, OR9Q1, GCNT7, POM121, GRIA3, ADGRG3, CTD-2010I16.1, RP11-713H12.2, PRRC2CP1, RPS15AP7, NFIC, KRTAP19-8, FAM167A, MED26, FLJ42102, CTC-308K20.4, GOLGA6L17P, TMPRSS7, CALM2P2, SCMH1, IQCN, RP11-1003J3.1, WHAMM, CFAP144P1, OR7A5,
TAS2R18P, PCDHGB9P, RP11-50D9.4, TANC2, NPM1P30, WBP11, RP11-6J24.3, FAM229A, RP11-290L7.5, FBXW4P1, RP3-453I5.2, TRIM39, TGFBRAP1, SAXO5, AC004893.10, AC011242.5, IFNNP, LHFPL7, IFNWP4, BEST2, BRD1, RP11-393I2.2, RP1-191J18.65, MTND5P30, MIA2,
MTND6P25, CTB-152G17.5, SPATA6L, CTD-2568A17.1, APOC4, RP11-113A11.3, RP11-30B1.1, CNGB3, OR2A7, RSPH4A, VAPA, PHKA1P1, SAFB2, RP11-123C21.1, RP11-24B13.2, RP11-51E20.1, CLPTM1, RP11-289A15.1, RP11-74D7.1, C1GALT1P3, ZMIZ1, AC006978.6, NDUFB4P10, ZCCHC14, SUMO2P8
